NES (Homo sapiens): relations recorded in curated interaction databases

NES interacts with ABCF3 (BioGRID) [PMID 33961781]; ADD1 (IntAct/BioGRID) [PMID 26496610]; AMBRA1 (IntAct/BioGRID) [PMID 26496610]; ANLN (BioGRID) [PMID 31586073]; ARHGEF19 (IntAct/BioGRID) [PMID 32203420]; ASCL1 (BioGRID) [PMID 33961781]; ATP9A (IntAct/BioGRID) [PMID 26496610]; BAP1 (BioGRID) [PMID 35446349]; BMI1 (IntAct) [PMID 34316702]; BTF3 (BioGRID) [PMID 33644029]; CAPN1 (IntAct/BioGRID) [PMID 28514442]; CCDC71 (BioGRID) [PMID 33961781]; CCDC88A (IntAct/BioGRID) [PMID 26496610]; CCSER2 (IntAct/BioGRID) [PMID 30021884]; CDK1 (HPRD) [PMID 12832492]; CDK5 (BioGRID/HPRD) [PMID 12832492, 17036052]; CDK5R1 (BioGRID/HPRD) [PMID 12832492, 17036052]; CDK5RAP2 (IntAct) [PMID 35709258]; CEP135 (IntAct) [PMID 35709258]; CEP152 (IntAct) [PMID 35709258]; CEP162 (IntAct/BioGRID) [PMID 26496610]; CEP192 (IntAct) [PMID 35709258]; CEP63 (IntAct) [PMID 35709258]; CGAS (BioGRID) [PMID 30471916]; CHD7 (IntAct/BioGRID) [PMID 26496610].
NES interacts with CHMP4C (BioGRID) [PMID 31586073]; CIT (BioGRID) [PMID 31586073]; CLTA (IntAct/BioGRID) [PMID 26496610]; CLTB (IntAct/BioGRID) [PMID 26496610]; CMSS1 (IntAct/BioGRID) [PMID 26496610]; COL5A2 (IntAct/BioGRID) [PMID 30021884]; COQ3 (BioGRID) [PMID 33961781]; CTBP1 (IntAct) [PMID 31041561]; CTCFL (BioGRID) [PMID 33961781]; DEPDC1B (IntAct/BioGRID) [PMID 32203420]; DES (BioGRID) [PMID 33961781]; DNAH12 (IntAct/BioGRID) [PMID 30021884]; EBF2 (IntAct/BioGRID) [PMID 30021884]; ECT2 (BioGRID) [PMID 31586073]; EGR1 (IntAct/BioGRID) [PMID 28514442]; EIF3I (IntAct/BioGRID) [PMID 26496610]; FAM167A (IntAct/BioGRID) [PMID 28514442, 33961781]; FAM81B (IntAct/BioGRID) [PMID 30021884]; FERD3L (IntAct/BioGRID) [PMID 28514442]; FIGLA (BioGRID) [PMID 33961781]; FLII (IntAct/BioGRID) [PMID 26496610]; FTSJ3 (BioGRID) [PMID 33961781]; GARS1 (BioGRID) [PMID 33961781]; GART (IntAct/BioGRID) [PMID 26496610]; GFAP (IntAct/BioGRID) [PMID 28514442, 33961781, 34079125].
NES interacts with GKAP1 (IntAct/BioGRID) [PMID 26496610]; GOLGA2 (IntAct/BioGRID) [PMID 26496610]; GPATCH4 (BioGRID) [PMID 26496610]; GRIN3B (BioGRID) [PMID 33961781]; GRTP1 (IntAct/BioGRID) [PMID 26496610]; HADHB (IntAct/BioGRID) [PMID 26496610]; HIF1A (IntAct/BioGRID) [PMID 26496610]; HSP90AA1 (IntAct/BioGRID) [PMID 26496610]; HSPA8 (BioGRID) [PMID 32687490]; IDE (IntAct/BioGRID) [PMID 21185309, 26496610, 33961781]; IMPDH2 (IntAct/BioGRID) [PMID 26496610]; INA (BioGRID) [PMID 33961781]; IPO7 (BioGRID) [PMID 35271311]; KEAP1 (BioGRID) [PMID 31695040]; KIF14 (BioGRID) [PMID 31586073]; KIF20A (BioGRID) [PMID 31586073]; KRT18 (BioGRID) [PMID 34079125]; KRT23 (BioGRID) [PMID 33961781]; KRT31 (BioGRID) [PMID 33961781]; KRT7 (IntAct/BioGRID) [PMID 26496610]; KRT8 (IntAct/BioGRID) [PMID 30021884, 34079125]; LAMA1 (IntAct/BioGRID) [PMID 26496610]; LAS1L (IntAct/BioGRID) [PMID 26496610]; LMNB1 (IntAct/BioGRID) [PMID 26496610]; MCM5 (BioGRID) [PMID 25963833].
NES interacts with MICALL2 (IntAct/BioGRID) [PMID 26496610]; MRM1 (IntAct/BioGRID) [PMID 26496610]; MYC (BioGRID) [PMID 29467282, 35013218, 36424410]; MYF6 (IntAct/BioGRID) [PMID 28514442, 33961781]; MYOG (IntAct/BioGRID) [PMID 26186194, 28514442]; NACA (BioGRID) [PMID 30948508]; NCAPD3 (IntAct/BioGRID) [PMID 26496610]; NEFL (BioGRID) [PMID 33961781]; NEFM (IntAct/BioGRID) [PMID 28514442, 33961781, 34079125]; NEUROG1 (BioGRID) [PMID 33961781]; NPAS1 (BioGRID) [PMID 33961781]; NTRK1 (BioGRID) [PMID 25921289]; NUPR1 (BioGRID) [PMID 32780723]; NXF1 (BioGRID) [PMID 22658674]; OBSL1 (BioGRID) [PMID 24711643]; PHLPP1 (BioGRID) [PMID 33397691]; PIAS1 (BioGRID) [PMID 34537242]; PINK1 (BioGRID) [PMID 33961781]; PKP4 (IntAct/BioGRID) [PMID 26496610]; POC5 (IntAct) [PMID 35709258]; POLRMT (IntAct/BioGRID) [PMID 26496610]; PRC1 (BioGRID) [PMID 31586073]; PRDX2 (IntAct/BioGRID) [PMID 26496610]; PRPH (BioGRID) [PMID 34079125]; RALBP1 (IntAct/BioGRID) [PMID 31980649].
NES interacts with RAMP1 (BioGRID) [PMID 33961781]; RNF13 (IntAct/BioGRID) [PMID 26496610]; RNF145 (BioGRID) [PMID 33961781]; RPL10 (IntAct/BioGRID) [PMID 26496610]; RPN2 (BioGRID) [PMID 36168628]; RRP9 (IntAct/BioGRID) [PMID 26496610]; RSPRY1 (IntAct/BioGRID) [PMID 28514442, 33961781]; S100A2 (BioGRID) [PMID 33961781]; SCRT1 (BioGRID) [PMID 33961781]; SF3B1 (IntAct/BioGRID) [PMID 26496610]; SIRT7 (BioGRID) [PMID 22586326]; SLC25A22 (IntAct/BioGRID) [PMID 26496610]; SLC35F6 (IntAct/BioGRID) [PMID 26496610]; SLC35G1 (BioGRID) [PMID 33961781]; SLU7 (BioGRID) [PMID 33961781]; SNCA (BioGRID) [PMID 36634849]; SRRM1 (BioGRID) [PMID 16159877]; STK11 (BioGRID) [PMID 33961781]; SVIL (IntAct/BioGRID) [PMID 26496610]; SYNC (IntAct/BioGRID) [PMID 28514442]; SYNM (BioGRID) [PMID 33961781]; TCF4 (IntAct/BioGRID) [PMID 28514442]; TIPARP (BioGRID) [PMID 35439318]; TMEM132A (IntAct/BioGRID) [PMID 26496610]; TNIP3 (IntAct/BioGRID) [PMID 30021884].
NES interacts with TNRC6A (BioGRID) [PMID 28813667]; TPM1 (BioGRID) [PMID 33961781]; TPM3 (BioGRID) [PMID 33961781]; TRAK2 (BioGRID) [PMID 33961781]; TRIM67 (BioGRID) [PMID 36215168]; UBR1 (IntAct/BioGRID) [PMID 26496610, 33961781]; UBR2 (IntAct/BioGRID) [PMID 26496610]; UBR5 (IntAct/BioGRID) [PMID 26496610]; VIM (IntAct/BioGRID) [PMID 26496610, 28514442, 30021884, 33961781, 34079125, 35271311]; XPNPEP3 (BioGRID) [PMID 33961781]; YWHAH (IntAct/BioGRID) [PMID 36931259]; ZBTB18 (IntAct) [PMID 35800763]; ZBTB44 (BioGRID) [PMID 33961781]; ZNF10 (BioGRID) [PMID 33961781].